Organism: Drosophila melanogaster
Source: Alliance of Genome Resources curated wild-type expression

Genes expressed here (1):
- sr (stripe): (third instar larval stage, in situ reporter) PMID:37551094

Structure: embryonic/larval tendon cell
Tendon cell of the late embryo or larva (Volk, 1999). It connects one end of a somatic muscle to the exoskeleton (Volk, 1999).
Identifier: FBbt:00058021
Synonyms: larval epidermal tendon-like cell; larval muscle attachment cell
Parent terms: is a tendon cell; is a ectodermal derivative; is a embryonic/larval epidermal cell; part of larval somatic muscle
